Organism: Homo sapiens
Source: ChEA3 tissue library, adipose
Content: genes co-expressed with the factor in samples of this tissue

Co-expressed genes (300):
VEGFB, DDAH2, SDR39U1, MARCHF2, RRAS, TNFSF12, ACBD4, RARRES2, MOB2, PALM, SYNGR2, FLOT1, TLE2, ARL8A, POLR2E, ZNF358, MAF1, INPP5K, DNAJB2, MMP28, FBXW4, RNPEPL1, CNPPD1, SPSB3, SOD3,
GPX4, TBC1D17, SLC2A4RG, SIGIRR, SH3GLB2, PRR14, TSPAN15, NPEPL1, TLE5, MAPK3, PNPLA2, PPP1R1A, LYL1, SELENOW, CST3, VPS28, CD151, CPNE2, FCGRT, CLEC3B, SLC25A28, CYSTM1, SH2B1, CCDC107, TINAGL1,
EGLN2, CRIP1, AGPAT2, DGAT1, CCS, SLC2A8, NAPA, BTBD6, GPX1, AVPR2, TUBG2, TRIP10, C16orf86, PYROXD2, YBX2, RAB11B, CDC37, ABHD14B, RHOXF1, CRELD1, B3GALT4, RGS11, CALB2, GJA4, EML3,
FRS3, NHERF2, ZNF385A, NME4, SCRN2, SNCG, ABTB1, NOXA1, WNT11, CLDN5, BOK, TMEM205, RENBP, INO80E, CTDSP1, GSTK1, BCL7B, TSPAN4, RNF167, ZBTB7B, OCEL1, KANK3, PLA2G6, GNPTG, ARL2,
UNC119, TMEM109, CDKN1C, HSF4, SLC29A1, MT-ATP6, SSH3, PRSS36, RGL2, ENGASE, IRX6, ZFTRAF1, TRIR, TNFRSF14, ITPK1, RDH5, ASCC2, EPHX1, FAM156B, RAMP2, GIMAP1-GIMAP5, ARHGEF40, MAPRE3, ICAM2, BCAM,
GET4, KIFC2, RBP4, ARAF, UCK1, NUCB1, ARRDC1, SYCE1L, TFE3, PHF1, DECR2, TESK1, PLAC9, CDK11B, SAP25, DMTN, COX4I2, PNMA8B, MUM1, C1QTNF4, TNFRSF18, EIF4EBP3, PIGZ, AC255361.1, CTSF,
HECTD3, TRARG1, LIPE, SH2D3C, C2CD4C, YPEL3, SSU72, CENPT, RAB5C, INTS15, WASH3P, ECH1, ATP6V0E2, GDPD5, MYL9, ZFAND2B, UCKL1, CYGB, HSPB2-C11orf52, KAT2A, QDPR, SPNS2, CDK2AP2, IGFLR1, FADS3,
PKN3, GLI4, MAP3K11, LGALS3, SCARF1, RASIP1, RNF130, DPP7, ADIRF, RASSF1, AKAP17A, CLEC14A, TUSC2, AIFM2, ZNF541, ESAM, GYPC, IFNGR2, TAF1C, RILP, HDAC6, SH3GL1P3, CPLX1, ASCL2, RNF208,
TMUB2, WASH7P, INF2, CCDC12, CISD3, EGFL7, ZMIZ2, POLR2J, LRP3, MMP24OS, SNN, PYGO2, HLA-F, EXOC3L1, TMEM259, MAP1LC3A, SNRNP70, CYB5R3, SHARPIN, ADRA2A, RXRA, UBAC1, LFNG, LGI4, LZTR1,
DHRS12, COX7A1, MT-CO2, SOX18, CRYAB, HCG4P11, GATA3, PARP10, ADM5, CEBPA, ARHGAP4, CHMP4B, STK40, FAAH, SOD1, VWA1, CFD, METTL25B, ASPNAT, CIMAP1B, DAB2IP, CRIP2, NXNL1, HSPA12B, RAMP3,
KIF26A, RP11-864I4.1, FAH, SCAMP2, REPIN1, PACS2, DHPS, ALAD, TMEM143, ST6GALNAC6, GSDMD, NPDC1, CAPNS1, TNK2, POLR2L, PTP4A3, TAF10, INPP5E, RFNG, FLOT2, CCM2L, AVP, COQ8A, WDR45, PLVAP,
ANXA11, GPIHBP1, ABHD17A, CSNK1E, PLAAT3, DUS1L, PBXIP1, CHRD, CHADL, WDR83OS, KLF14, FBXL6, SSBP3, LRP5, UNC93B1, SYVN1, TRIM47, CDK9, NDN, COMMD7, FOXS1, MAN2C1, EPOR, STUB1, MT-ND3

Transcription factor: USF2 (upstream transcription factor 2, c-fos interacting)
